# Integral component of organelle membrane

Organism: Homo sapiens
Source: Enrichr library Jensen COMPARTMENTS
Set type: proteins located in a subcellular compartment
Resource: http://compartments.jensenlab.org/

Genes (154):
A4GALT, ABCB10, ABCB6, ABCD1, ACER2, ACER3, AFG3L2, ANKLE1, APOO, APOOL, ARMCX3, ATP13A2, B3GNT1, B4GALNT1, B4GALNT2, BAK1, BID, BNIP3, CHCHD3, CHCHD6, CHST12, COA1, COA3, COQ2, COX18,
CPT1A, CSGALNACT1, CSGALNACT2, DMPK, EMC6, ENTPD4, ETFDH, FIS1, FUNDC1, FUNDC2, GABRA2, GALNT2, GDAP1, IER3IP1, IMMT, ITM2B, L2HGDH, LARGE1, LBR, LEMD2, LEMD3, LFNG, LOC100507003, MAJIN, MAN1C1,
MCU, MCUB, MCUR1, MFF, MFNG, MGARP, MICOS13, MICU1, MUL1, OXA1L, P2RX1, P2RX2, P2RX3, P2RX4, P2RX5, P2RX6, P2RX7, PCSK7, PET100, PEX10, PEX11A, PEX11B, PEX11G, PEX12, PEX13,
PEX16, PEX2, PEX26, PEX3, PINK1, PISD, PPOX, QSOX1, QSOX2, RER1, RFNG, RHOT1, RHOT2, RNF152, SAMD8, SGMS1, SGMS2, SLC22A17, SLC25A17, SLC27A2, SLC35B1, SLC35B2, SLC35B3, SLC35B4, SLC39A13,
SLC66A1, SLC8B1, SMDT1, ST3GAL1, ST3GAL2, ST3GAL3, ST3GAL4, ST3GAL5, ST3GAL6, ST6GAL1, ST6GALNAC2, ST8SIA1, ST8SIA2, ST8SIA3, ST8SIA4, ST8SIA5, ST8SIA6, STEAP2, SUN1, SUN2, SYNE4, SYNJ2BP, SYNPR, SYP, SYPL1,
SYPL2, SYS1, SYT4, TBC1D20, TEX261, TIMM17A, TIMM17B, TIMM23, TIMM23B, TMEM11, TMEM163, TMEM43, TMEM70, TOMM20, TOMM20L, TOMM22, TOMM40, TOMM7, TRABD2A, TRABD2B, TVP23A, TVP23C, UBIAD1, UNC50, UQCC3,
VAMP5, VOPP1, YIF1A, YIF1B
